cellular response to amino acid stimulus
Homo sapiens, Gene Ontology annotations

Any process that results in a change in state or activity of a cell (in terms of movement, secretion, enzyme production, gene expression, etc.) as a result of an amino acid stimulus. An amino acid is a carboxylic acids containing one or more amino groups.

Identifier: GO:0071230
Synonyms: cellular response to amino acid
Parent terms: is a response to amino acid; is a cellular response to acid chemical
Child terms with annotated genes: cellular response to methionine (5); cellular response to L-leucine (13); cellular response to thyroxine stimulus (2); cellular response to L-arginine (4); cellular response to L-glutamine (3); cellular response to L-glutamate (8); cellular response to 3,3',5-triiodo-L-thyronine (2); cellular response to glycine (2)
Aspect: biological process
Evidence codes: IBA biological aspect of ancestor; IDA direct assay; IEA electronic annotation; IMP mutant phenotype; ISS sequence or structural similarity

Genes annotated directly (29):
- SLC38A9 (solute carrier family 38 member 9): involved in, IDA PMID:25561175; IDA PMID:25567906; IDA PMID:29053970
- LAMTOR1 (late endosomal/lysosomal adaptor, MAPK and MTOR activator 1): involved in, IMP PMID:20381137; IDA PMID:22980980; IEA; IBA
- RRAGB (Ras related GTP binding B): involved in, IMP PMID:20381137; IEA
- SESN2 (sestrin 2): involved in, IMP PMID:25457612; IEA
- GLRA1 (glycine receptor alpha 1): involved in, IDA PMID:16144831
- RBX1 (ring-box 1): involved in, IDA PMID:29769719
- ATP6V1A (ATPase H+ transporting V1 subunit A): involved in, IDA PMID:22053050
- LAMTOR2 (late endosomal/lysosomal adaptor, MAPK and MTOR activator 2): involved in, IMP PMID:20381137; IDA PMID:22980980; IBA
- RRAGA (Ras related GTP binding A): involved in, IMP PMID:20381137; IEA
- CPEB3 (cytoplasmic polyadenylation element binding protein 3): involved in, IDA PMID:20639532; IDA PMID:22730302; ISS
- MTOR (mechanistic target of rapamycin kinase): involved in, IDA PMID:22424946
- NEURL1 (neuralized E3 ubiquitin protein ligase 1): involved in, ISS; IEA
- ATP6V1D (ATPase H+ transporting V1 subunit D): involved in, IDA PMID:22053050
- SPAAR (small regulatory polypeptide of amino acid response): involved in, IMP PMID:28024296; IEA
- LAMTOR5 (late endosomal/lysosomal adaptor, MAPK and MTOR activator 5): involved in, IDA PMID:22980980; IMP PMID:22980980; IBA
- KLHL22 (kelch like family member 22): involved in, IDA PMID:29769719; IEA
- CUL3 (cullin 3): involved in, IDA PMID:29769719
- ATP6V0C (ATPase H+ transporting V0 subunit c): involved in, IDA PMID:22053050
- LAMTOR3 (late endosomal/lysosomal adaptor, MAPK and MTOR activator 3): involved in, IMP PMID:20381137; IDA PMID:22980980; IBA
- GLRA2 (glycine receptor alpha 2): involved in, IDA PMID:2155780
- ATP6V1E1 (ATPase H+ transporting V1 subunit E1): involved in, IDA PMID:22053050
- CAPN2 (calpain 2): involved in, ISS; IEA
- IPO5 (importin 5): involved in, ISS; IEA
- ATP6V0D1 (ATPase H+ transporting V0 subunit d1): involved in, IDA PMID:22053050
- LARS1 (leucyl-tRNA synthetase 1): involved in, IMP PMID:22424946
- RPTOR (regulatory associated protein of MTOR complex 1): involved in, IMP PMID:20381137; IBA
- SH3BP4 (SH3 domain binding protein 4): involved in, IMP PMID:22575674; IBA
- ATP6AP1 (ATPase H+ transporting accessory protein 1): involved in, IDA PMID:22053050
- LAMTOR4 (late endosomal/lysosomal adaptor, MAPK and MTOR activator 4): involved in, IDA PMID:22980980; IMP PMID:22980980; IEA; IBA

Genes annotated directly: involved in, IEA (17):
ASS1, EGFR, GRIA1, HMGCS2, HNRNPAB, HNRNPD, Homo sapiens (human) ncRNA, MIR224, MIR342, MIR421, MIR455, MIR545, MIR762, MIR95, SESN1, SESN3, SLC7A5

Genes annotated directly: involved in, ISS (6):
- CPEB1 (cytoplasmic polyadenylation element binding protein 1)
- CPEB4 (cytoplasmic polyadenylation element binding protein 4)
- NSMF (NMDA receptor synaptonuclear signaling and neuronal migration factor)
- RRAGC (Ras related GTP binding C)
- RRAGD (Ras related GTP binding D)
- XBP1 (X-box binding protein 1)

Complexes and other annotated entities (5):
- Hsa-Mir-455-v1_pre stem-loop: involved in, IEA
- Hsa-Mir-342_pre stem-loop: involved in, IEA
- Hsa-Mir-455-v2_pre stem-loop: involved in, IEA
- Ragulator complex: involved in, IDA PMID:22980980
- Hsa-Mir-224_pre stem-loop: involved in, IEA

Further genes annotated to more specific terms (25):
GCLC FYN PRMT1 GCLM GRIN2D SAMTOR SIX1 PNPLA3 NFE2L2 CASTOR2 UBR2 HPCA BAIAP2 EP300 BCL11A AMIGO1 CASTOR3P PRKN CYBB UBR1 STAMBPL1 CASTOR1 CYBA HNF1A MAT2A
